Gene group: Conventional mitogen activated protein kinases (MAPK-C)
Species: Drosophila melanogaster
Database: FlyBase gene groups
Identifier: FBgg0000244
Parent terms: subgroup of Mitogen activated protein kinases (MAPK)

Members (5):
bsk p38a p38b p38c rl
